Kinase: BTK (Bruton tyrosine kinase)
Species: Homo sapiens
Database: KEA3, PhosphoNetworks.rawKSI library
Content: substrates found on protein microarrays (PhosphoNetworks)

Substrates (139):
- WWP1 (WW domain containing E3 ubiquitin protein ligase 1)
- PDCD2 (programmed cell death 2)
- FGR (FGR proto-oncogene, Src family tyrosine kinase)
- ZNF397 (zinc finger protein 397)
- NELFB (negative elongation factor complex member B)
- PRKACA (protein kinase cAMP-activated catalytic subunit alpha)
- HDGFL1 (HDGF like 1)
- ZBTB44 (zinc finger and BTB domain containing 44)
- AGER (advanced glycosylation end-product specific receptor)
- NRIP2 (nuclear receptor interacting protein 2)
- ATOH1 (atonal bHLH transcription factor 1)
- PUM1 (pumilio RNA binding family member 1)
- PER3 (period circadian regulator 3)
- TRIM16 (tripartite motif containing 16)
- ADPGK (ADP dependent glucokinase)
- MAPK1 (mitogen-activated protein kinase 1)
- ZW10 (zw10 kinetochore protein)
- TEAD1 (TEA domain transcription factor 1)
- KAT5 (lysine acetyltransferase 5)
- PLCD4 (phospholipase C delta 4)
- MAPK7 (mitogen-activated protein kinase 7)
- LDOC1 (LDOC1 regulator of NFKB signaling)
- SAP30BP (SAP30 binding protein)
- PTBP1 (polypyrimidine tract binding protein 1)
- HES1 (hes family bHLH transcription factor 1)
- DGCR8 (DGCR8 microprocessor complex subunit)
- THOC1 (THO complex subunit 1)
- CSTF2T (cleavage stimulation factor subunit 2 tau variant)
- STN1 (STN1 subunit of CST complex)
- ZBED1 (zinc finger BED-type containing 1)
- CNOT6 (CCR4-NOT transcription complex subunit 6)
- MBNL3 (muscleblind like splicing regulator 3)
- ATF6 (activating transcription factor 6)
- RIPK3 (receptor interacting serine/threonine kinase 3)
- UTP18 (UTP18 small subunit processome component)
- PRKAR1A (protein kinase cAMP-dependent type I regulatory subunit alpha)
- ZCCHC8 (zinc finger CCHC-type containing 8)
- CHRAC1 (chromatin accessibility complex subunit 1)
- MEF2B (myocyte enhancer factor 2B)
- PPP1R13L (protein phosphatase 1 regulatory subunit 13 like)
- ZYX (zyxin)
- C1orf94 (chromosome 1 open reading frame 94)
- ZNF692 (zinc finger protein 692)
- TERF2IP (TERF2 interacting protein)
- BMX (BMX non-receptor tyrosine kinase)
- SLC4A1AP (solute carrier family 4 member 1 adaptor protein)
- SMYD5 (SMYD family member 5)
- ASAP3 (ArfGAP with SH3 domain, ankyrin repeat and PH domain 3)
- TGFB1I1 (transforming growth factor beta 1 induced transcript 1)
- MEIS2 (Meis homeobox 2)
- TFAM (transcription factor A, mitochondrial)
- ANKRD1 (ankyrin repeat domain 1)
- GTF3C2 (general transcription factor IIIC subunit 2)
- MAGEA9 (MAGE family member A9)
- WWTR1 (WW domain containing transcription regulator 1)
- ZNF496 (zinc finger protein 496)
- ZNF75A (zinc finger protein 75A)
- CDK9 (cyclin dependent kinase 9)
- RBM12 (RNA binding motif protein 12)
- NUP133 (nucleoporin 133)
- SMAD3 (SMAD family member 3)
- PDS5A (PDS5 cohesin associated factor A)
- HCLS1 (hematopoietic cell-specific Lyn substrate 1)
- MLX (MAX dimerization protein MLX)
- LAS1L (LAS1 like ribosome biogenesis factor)
- ZBTB18 (zinc finger and BTB domain containing 18)
- OTUD7B (OTU deubiquitinase 7B)
- CHGB (chromogranin B)
- SFMBT1 (Scm like with four mbt domains 1)
- ZNF655 (zinc finger protein 655)
- MED21 (mediator complex subunit 21)
- ZRANB2 (zinc finger RANBP2-type containing 2)
- SMUG1 (single-strand-selective monofunctional uracil-DNA glycosylase 1)
- PRPF8 (pre-mRNA processing factor 8)
- ZNF428 (zinc finger protein 428)
- CSNK1G2 (casein kinase 1 gamma 2)
- LUZP1 (leucine zipper protein 1)
- ZC3H7A (zinc finger CCCH-type containing 7A)
- DNAJB2 (DnaJ heat shock protein family (Hsp40) member B2)
- CCM2 (CCM2 scaffold protein)
- MYRF (myelin regulatory factor)
- EIF4A3 (eukaryotic translation initiation factor 4A3)
- RPS6KA2 (ribosomal protein S6 kinase A2)
- PKNOX1 (PBX/knotted 1 homeobox 1)
- NCAPG (non-SMC condensin I complex subunit G)
- NAP1L5 (nucleosome assembly protein 1 like 5)
- CALR (calreticulin)
- HNRNPK (heterogeneous nuclear ribonucleoprotein K)
- SARS1 (seryl-tRNA synthetase 1)
- FOXP4 (forkhead box P4)
- EP400 (E1A binding protein p400)
- ARHGAP20 (Rho GTPase activating protein 20)
- CAMKK1 (calcium/calmodulin dependent protein kinase kinase 1)
- BFAR (bifunctional apoptosis regulator)
- CPTP (ceramide-1-phosphate transfer protein)
- MAGEB6 (MAGE family member B6)
- EIF4A2 (eukaryotic translation initiation factor 4A2)
- VAMP4 (vesicle associated membrane protein 4)
- RBM17 (RNA binding motif protein 17)
- SMPX (small muscle protein X-linked)
- RXRG (retinoid X receptor gamma)
- ANKS1A (ankyrin repeat and sterile alpha motif domain containing 1A)
- ZDHHC11 (zDHHC palmitoyltransferase 11)
- LIG1 (DNA ligase 1)
- PTMA (prothymosin alpha)
- POLR1C (RNA polymerase I and III subunit C)
- SRSF2 (serine and arginine rich splicing factor 2)
- RAD51 (RAD51 recombinase)
- RAD23B (RAD23 nucleotide excision repair protein B)
- MAPK8 (mitogen-activated protein kinase 8)
- ZNF606 (zinc finger protein 606)
- BTG3 (BTG anti-proliferation factor 3)
- NFKBIA (NFKB inhibitor alpha)
- PBX2 (PBX homeobox 2)
- MDM2 (MDM2 proto-oncogene)
- ABI2 (abl interactor 2)
- POP7 (POP7 ribonuclease P/MRP subunit)
- RUNX1T1 (RUNX1 partner transcriptional co-repressor 1)
- EIF4B (eukaryotic translation initiation factor 4B)
- NFATC3 (nuclear factor of activated T cells 3)
- SSBP3 (single stranded DNA binding protein 3)
- GATA1 (GATA binding protein 1)
- MAPK12 (mitogen-activated protein kinase 12)
- STAT5B (signal transducer and activator of transcription 5B)
- MAX (MYC associated transcriptional regulator X)
- PRKACB (protein kinase cAMP-activated catalytic subunit beta)
- MDM4 (MDM4 regulator of p53)
- PPP2R1A (protein phosphatase 2 scaffold subunit Aalpha)
- RPA2 (replication protein A2)
- CHEK2 (checkpoint kinase 2)
- ZEB2 (zinc finger E-box binding homeobox 2)
- PHF1 (PHD finger protein 1)
- CBX1 (chromobox 1)
- DDX50 (DExD-box helicase 50)
- ADIPOR2 (adiponectin receptor 2)
- NUP107 (nucleoporin 107)
- ARAP1 (ArfGAP with RhoGAP domain, ankyrin repeat and PH domain 1)
- NCBP2 (nuclear cap binding protein subunit 2)
- SRSF10 (serine and arginine rich splicing factor 10)
